# growth hormone receptor signaling pathway (GO:0060396)

Organism: Mus musculus
Source: miEAA, GO Annotations indirect mature

microRNAs (34):
- mmu-miR-106a-5p
- mmu-miR-20a-5p
- mmu-miR-125b-5p
- mmu-miR-466o-3p
- mmu-miR-3095-5p
- mmu-miR-669f-3p
- mmu-miR-208a-5p
- mmu-miR-103-3p
- mmu-miR-425-5p
- mmu-miR-466l-3p
- mmu-miR-381-3p
- mmu-miR-466f-3p
- mmu-miR-466m-3p
- mmu-miR-376b-3p
- mmu-miR-106b-5p
- mmu-miR-873a-5p
- mmu-miR-340-5p
- mmu-miR-329-3p
- mmu-miR-539-3p
- mmu-miR-7a-5p
- mmu-miR-1198-5p
- mmu-miR-362-3p
- mmu-miR-122-5p
- mmu-miR-223-3p
- mmu-miR-466i-3p
- mmu-miR-125a-5p
- mmu-miR-297a-5p
- mmu-miR-124-3p
- mmu-miR-375-3p
- mmu-miR-17-5p
- mmu-miR-15a-5p
- mmu-miR-181a-5p
- mmu-miR-93-5p
- mmu-let-7b-5p
